# cholesterol efflux (GO:0033344)

Organism: Danio rerio
Source: FishEnrichr library GO Biological Process 2018
Set type: genes annotated to a Gene Ontology biological process

Genes (16):
abcg1, abcg2a, abcg2c, abcg2d, abcg4a, abcg4b, abcg5, abcg8, apoa1a, apoa1b, apoa4a, apoa4b, apoea, apoeb, si:dkey-7f3, zgc:162608
